Experiment (factor, cell type, genome): CTCF KIDNEY MM9
Species: Mus musculus (genes given as human orthologs)
Database: ChEA3, ENCODE ChIP-seq library
Content: genes bound by the factor in one ENCODE ChIP-seq experiment

Putative targets (1705):
AAAS, AARS2, AASDH, ABCA1, ABCA2, ABCA3, ABCB4, ABCC10, ABCC6, ABCD4, ABHD14B, ABLIM3, ABRACL, ABRAXAS1, ABTB1, ACCS, ACKR3, ACOT2, ACOT9, ACSM1, ACSS3, ACYP2, ADAM17, ADAMTS17, ADAMTS7,
ADAMTSL5, ADAP1, ADAP2, ADAT2, ADCK5, ADCY7, ADORA2A, ADPGK, ADPRHL1, ADPRM, ADPRS, ADRA1B, ADRM1, ADSL, AFAP1L2, AGFG1, AGT, AGXT, AHCTF1, AHCYL1, AHRR, AIF1L, AIP, AIRE, AK3,
AKIRIN1, ALAS1, ALCAM, ALDH16A1, ALDH3A2, ALDH5A1, ALDH7A1, ALDOB, ALG10B, ALG5, ALKBH2, ALKBH7, ALOX12, ALPL, AMDHD1, AMFR, AMIGO2, AMIGO3, AMN1, ANAPC2, ANK1, ANKRD35, ANKRD39, ANKRD44, ANKRD46,
ANKRD52, ANKRD6, ANP32B, ANTXR1, ANXA5, ANXA7, AP1AR, AP1G2, AP1M2, AP1S2, AP4E1, APBA1, APBA2, APBB2, API5, APMAP, APOB, APOC1, APOO, APP, APPL2, AQP8, AQR, AREG, ARHGAP26,
ARHGAP39, ARHGDIA, ARL15, ARL2, ARL5C, ARL8B, ARMC5, ARMCX1, ARPC3, ARRB1, ARVCF, ASB6, ASCL4, ASF1A, ASNS, ASNSD1, ASPH, ASS1, ATAD2B, ATF1, ATF7IP, ATG16L1, ATG16L2, ATL1, ATMIN,
ATP2A2, ATP5F1C, ATP5MC2, ATP6V0D1, ATP6V1D, ATP6V1G2, ATP7A, ATP8B3, ATXN1L, ATXN2L, ATXN3, ATXN7L1, AUH, AXIN1, AZI2, B3GALNT1, B3GLCT, B3GNT2, B4GALNT1, B4GALT6, BACE1, BACE2, BAG1, BAG3, BAK1,
BAMBI, BATF3, BAZ2A, BCAR3, BCL2L1, BCL2L13, BCL7C, BCS1L, BDH2, BECN1, BHMT2, BICDL2, BIVM, BOD1L1, BOLA2, BOLA3, BOLL, BRAF, BRCC3, BRD7, BRWD3, BSCL2, BSPRY, BTBD17, BTBD6,
BTC, BTF3, BTG1, BYSL, C1QBP, C1QL3, C1RL, C1S, CAB39, CAB39L, CACHD1, CALB2, CALHM5, CALY, CAMK1D, CAMK2D, CAMK2G, CAPN1, CAPN2, CAPN5, CAPN7, CARM1, CASP8, CATSPER2, CATSPER4,
CAV1, CAVIN2, CBL, CBX7, CCBE1, CCDC117, CCDC121, CCDC122, CCDC126, CCDC138, CCDC142, CCDC15, CCDC150, CCDC177, CCDC6, CCDC85A, CCDC88A, CCDC90B, CCKAR, CCNT1, CCNY, CCT7, CD200, CD302, CD55,
CDC73, CDH1, CDH22, CDH6, CDIPT, CDK12, CDK14, CDK17, CDK5R1, CDK5RAP1, CDK5RAP3, CDK6, CDKL5, CEBPA, CEBPB, CELF1, CELF5, CEMIP2, CENATAC, CENPB, CENPI, CENPS, CEP120, CEP152, CEP170B,
CEP78, CERK, CERS6, CFAP184, CFAP43, CFLAR, CGNL1, CGREF1, CGRRF1, CHAF1B, CHD1L, CHD9, CHMP1A, CHMP6, CHORDC1, CHRNA7, CHST7, CHSY3, CIAO3, CIMIP4, CIZ1, CKLF, CLDN1, CLEC2D, CLIC4,
CLIC5, CLIP2, CLPB, CLU, CMTM6, CMTM8, CMYA5, CNEP1R1, CNIH1, CNNM1, CNNM4, CNTLN, CNTNAP1, CNTNAP3, COG2, COIL, COL27A1, COL6A2, COMMD1, COMMD2, COMT, COMTD1, COPG1, COPRS, COPS5,
CORO1C, COX14, CPE, CPLX2, CPNE3, CPNE4, CPQ, CPSF1, CPT2, CPTP, CR2, CRBN, CREG2, CRISP2, CRISPLD2, CRLS1, CROCC, CRTAC1, CRTC3, CRYZ, CSDC2, CSNK2A2, CST3, CSTF2, CTBS,
CTC1, CTSA, CTSH, CUEDC1, CUEDC2, CUL4A, CUL5, CUX1, CXXC1, CYB561D1, CYB5R3, CYP8B1, CYRIB, DAGLA, DAPK1, DAPK2, DCAF10, DCAF12L1, DCAF17, DCAF4, DCPS, DCXR, DDB1, DDT, DDX18,
DDX20, DDX24, DDX41, DDX46, DDX47, DDX55, DEAF1, DEF6, DEF8, DEFB103A, DEGS2, DEK, DENND10, DENND2D, DENND4C, DENND6B, DENR, DEPDC1B, DET1, DGAT1, DGCR6, DGKZ, DHFR, DHRS13, DHTKD1,
DHX15, DHX16, DHX33, DHX34, DHX8, DIO3OS, DIP2B, DIRAS2, DISP2, DMGDH, DNA2, DNAAF4, DNAJC11, DNAJC14, DNAJC22, DNAJC5, DNASE1L3, DNLZ, DNM1, DNM3, DNMBP, DOCK8, DOP1A, DPH1, DPH3,
DPH7, DPP8, DPY19L1, DPY19L4, DPYSL3, DRC2, DRC4, DSTYK, DTD1, DTWD2, DTX4, DTYMK, DUSP12, DUSP28, DUSP5, DUSP6, DUT, DVL1, DVL3, DYNC1LI2, DYNLL1, DYNLRB2, E2F5, ECD, ECHDC2,
ECT2L, EDAR, EDARADD, EEF1AKMT2, EEF2K, EEIG2, EFCAB14, EFCC1, EFR3A, EHD1, EHD2, EHD3, EID2B, EIF2B4, EIF3F, EIF3G, EIF4EBP2, EIF5A, EIF5B, ELAC1, ELAVL4, ELMO1, ELOVL1, ELOVL7, EML4,
ENC1, ENDOD1, ENDOV, ENPP3, ENTPD6, ENTPD7, ENY2, EOGT, EP300, EPDR1, EPHA1, EPHB1, EPN2, EPS8, EPS8L2, ERC2, ERFE, ERLIN2, ERMP1, ERRFI1, ESCO1, ESR1, ESS2, ESYT2, ETV1,
EXOC6, EXOG, EXOSC4, EXOSC6, EXOSC8, EXT2, EXTL3, EZH1, F3, F5, FA2H, FABP1, FABP5, FADS1, FADS6, FAF2, FAHD2A, FAM107B, FAM124A, FAM133B, FAM156A, FAM171A1, FAM171A2, FAM171B, FAM199X,
FAM20A, FAM219A, FAM220A, FAM221A, FAM222A, FAM229A, FAM3A, FAM3C, FAM43A, FAM53A, FAN1, FANCA, FARP1, FBLN7, FBXL16, FBXL7, FBXO17, FBXO22, FBXO3, FBXO34, FBXO42, FBXO44, FBXO47, FBXO6, FBXO7,
FCHO2, FDPS, FDX2, FGA, FGD2, FGD6, FGF7, FGGY, FHIP2A, FIBIN, FIGNL1, FITM2, FLII, FLNB, FLRT3, FMNL3, FNBP1, FNTB, FOXA3, FOXD2, FOXRED2, FPGS, FRA10AC1, FRG1, FRMD6,
FRS3, FUCA1, FUZ, FXN, FXR2, FYTTD1, FZD5, GAA, GAB1, GALNS, GALNT10, GALNT4, GATA6, GATAD1, GATAD2A, GATB, GBE1, GC, GCC1, GCLM, GDA, GDI1, GDPD2, GEMIN4, GEMIN8,
GET1, GFER, GFM1, GFOD1, GGCT, GGT7, GIMAP8, GINS4, GJA4, GJB2, GLB1, GLE1, GLI2, GLIPR1L1, GLRX2, GLTP, GNA14, GNAI1, GNAL, GNAS, GNAZ, GOLGB1, GORASP2, GOSR1, GOT2,
GPCPD1, GPR156, GPR37L1, GRB10, GRB14, GREB1L, GRHL1, GRHPR, GRIN2B, GRIN3A, GRK4, GRK5, GRPEL2, GSTM1, GSTP1, GTF2H2, GTPBP4, GUF1, GULP1, GYS1, H4C14, H4C3, H4C4, H4C6, HAMP,
HAO1, HASPIN, HAUS8, HBEGF, HCN1, HCN3, HDAC10, HDDC3, HEBP2, HECTD1, HIF1A, HIF1AN, HINT3, HIPK3, HJURP, HM13, HMGCS2, HNRNPDL, HNRNPL, HOMER3, HOOK1, HOOK2, HOXA5, HOXC10, HOXD10,
HOXD9, HPS1, HS1BP3, HS3ST1, HSD3B7, HTR2B, HTR3B, HYOU1, IDH3G, IDNK, IFFO1, IFIH1, IFIT2, IFT38, IFT46, IGBP1, IGSF11, IGSF5, IGSF9, IKBKG, IL20RA, IL22RA1, IL5, IL6, ILDR2,
ILF2, INF2, ING5, INPP5E, INSC, INSYN2B, INTS1, INTS10, INTS11, INTS14, IPO9, IQGAP1, IQGAP2, IQSEC1, IRAK1, IRAK2, IRF4, IRF9, ITGA10, ITGA2, ITGA4, ITGA8, ITGA9, ITGB3, ITPA,
ITPR2, JAK2, JPT2, KANSL1, KAT2A, KAT2B, KATNBL1, KAZN, KCNH1, KCNH4, KCNJ11, KCNK13, KCTD18, KCTD19, KCTD6, KCTD7, KCTD8, KDELR1, KDM1A, KDM3B, KHDRBS3, KIF15, KIF1B, KIF23, KIFAP3,
KIN, KLHL11, KLHL15, KLHL24, KLHL27, KRT8, KRTCAP2, KXD1, KYNU, L3MBTL2, LACC1, LAMA1, LAMC3, LAP3, LAPTM4B, LDHD, LEAP2, LGALS3BP, LHFPL7, LIG4, LIMD1, LIMK2, LIMS2, LIN54, LINGO4,
LIX1, LMBRD1, LMF1, LMTK2, LNX2, LPAR3, LRATD2, LRIG2, LRP2, LRRC14B, LRRC36, LRRC42, LRRC59, LRRC8A, LRRC8C, LRRK1, LRRTM1, LRRTM3, LRWD1, LSM11, LSM4, LSS, LY6K, LYRM9, MACROH2A2,
MAD1L1, MAN2A2, MAN2B2, MAP2K1, MAP2K7, MAP3K8, MAP4, MAP4K2, MAP4K5, MAP7, MAPK14, MAPK1IP1L, MAPK3, MAPK9, MAPKAPK3, MAPKBP1, MAPT, MARCHF7, MARCHF8, MARVELD2, MARVELD3, MAST1, MATR3, MBD4, MBNL3,
MC1R, MC3R, MC5R, MCFD2, MCHR1, MCM3AP, MDGA1, MDM2, MDP1, MEAF6, MED12L, MED14, MED15, MED23, MED4, MEI4, MELTF, METTL5, METTL8, MFHAS1, MFSD6L, MFSD8, MGAT5B, MGLL, MIEN1,
MINDY1, MIOS, MIPEP, MIR1199, MIR1247, MIR187, MIR3065, MIR338, MIR449C, MIR718, MLH3, MMAA, MMP14, MND1, MNS1, MOB3B, MOGS, MPC2, MPDU1, MPP7, MPPED2, MRAP, MRAP2, MREG, MRM1,
MRPL17, MRPL23, MRPL33, MRPL34, MRPL38, MRPL39, MRPL44, MRPS16, MRPS18B, MRPS2, MRPS28, MRPS33, MSANTD1, MSL3B, MTCP1, MTDH, MTERF1, MTERF2, MTHFD1L, MTHFD2L, MTMR1, MTMR10, MTMR6, MTUS1, MTUS2,
MXI1, MYD88, MYH11, MYL6B, MYLIP, MYNN, MYO1B, MYO5A, MYRF, NAA16, NAA20, NAAA, NABP2, NAE1, NAPRT, NBEA, NBN, NCAPD2, NCEH1, NCK1, NCKIPSD, NCOA1, NCOA4, NDRG3, NDUFA6,
NDUFAB1, NDUFAF4, NDUFAF6, NDUFB10, NDUFB7, NDUFC1, NDUFS2, NDUFV1, NEAT1, NECAB1, NECAB2, NECAP1, NECAP2, NECTIN2, NEK3, NEK4, NEMP2, NENF, NEU1, NEU3, NFE2, NHLRC1, NIFK, NIPAL1, NIPAL3,
NIPSNAP2, NKD2, NKIRAS2, NLE1, NME1, NOB1, NOC3L, NOL11, NOL4, NOL7, NOL9, NOMO1, NONO, NOP10, NOP14, NOTUM, NOX4, NOXO1, NPEPL1, NPLOC4, NPTXR, NQO2, NR2C1, NRARP, NRF1,
NSFL1C, NSG2, NSL1, NSMCE1, NSMCE4A, NSUN6, NT5E, NUB1, NUDT12, NUDT17, NUDT5, NUDT7, NUP210, NUS1, NXPE3, NXPH3, OCIAD1, OCRL, ODAD4, OGFR, OMA1, ORAI1, ORM1, ORMDL1, OSBP2,
OSBPL3, OSBPL6, OSBPL7, OSGIN1, OTUD3, OXCT1, OXNAD1, OXR1, P4HA1, PAFAH1B3, PAFAH2, PAIP2, PAK1, PALM, PALS2, PARD3, PARL, PARM1, PAXBP1, PCBD1, PCCA, PCDHA10, PCDHA6, PCDHAC1, PCDHB17P,
PCDHB3, PCDHB4, PCDHB8, PCDHGA11, PCDHGA3, PCDHGA5, PCDHGA7, PCDHGA8, PCDHGA9, PCDHGB1, PCDHGB4, PCDHGB5, PCDHGB6, PCDHGB7, PCDHGC3, PCED1A, PCED1B, PCID2, PCNT, PCNX1, PCP4, PCSK5, PCSK7, PCYOX1L, PCYT1A,
PDCD2, PDE1C, PDE5A, PDGFD, PDGFRL, PDHB, PDIA3, PDLIM7, PDRG1, PDS5A, PDS5B, PDZD9, PEAR1, PECR, PEG10, PEG13, PEX11B, PEX3, PFDN5, PFKL, PFN3, PGAM5, PGAP2, PGBD1, PGGHG,
PHC2, PHF23, PHF8, PHKG1, PHLDB2, PHLPP2, PHYH, PHYKPL, PIDD1, PIGC, PIGO, PIGQ, PIH1D1, PIK3C2B, PIK3IP1, PIK3R5, PINK1, PIP5K1B, PIP5K1C, PIR, PISD, PITHD1, PKD2, PKIG, PKNOX2,
PLAAT3, PLCB1, PLCB3, PLD2, PLEK2, PLEKHA2, PLEKHA5, PLEKHH3, PLPP3, PLPP5, PLPP6, PLXNA1, PMPCB, PMS1, PNISR, PNPLA3, POLD1, POLM, POLR1F, POLR2C, POLR2H, POLR2J, POLR3A, POLR3E, POLRMT,
PON2, POP5, POU2F1, PPA2, PPARA, PPARD, PPEF2, PPID, PPIF, PPL, PPM1F, PPM1H, PPM1N, PPME1, PPP1CA, PPP1CC, PPP1R12B, PPP1R7, PPP1R8, PPP2CB, PPP2R5B, PPP6R1, PRAF2, PRDM1, PRDX4,
PREP, PRKAA1, PRKAA2, PRKAB1, PRKAG1, PRKAG3, PRKCQ, PRMT3, PRPF18, PRPF3, PRPF40B, PRR13, PRRC2B, PRRC2C, PRRG4, PRSS41, PRSS48, PRSS50, PRUNE1, PRXL2C, PSMC4, PSMC6, PSMD11, PSMD6, PSMD7,
PSMD8, PSTK, PTP4A1, PTPN6, PTPN7, PTPN9, PTPRE, PTPRM, PTPRU, PTPRVP, PTS, PVR, PXDC1, PXN, PXYLP1, QPCT, QTGAL, R3HCC1, R3HCC1L, RAB12, RAB29, RAB2B, RAB32, RAB3IP, RAB42,
RAB4B, RABGGTA, RAD51D, RADIL, RAI1, RALGAPA1, RALGAPB, RAPGEF1, RAPH1, RARS1, RASAL1, RASGEF1C, RASL11A, RASL11B, RAVER2, RBM17, RBM39, RBM45, RBM48, RBPJL, RCAN3, RCBTB1, RCC1, RCC2, RDH10,
RDH11, RDH14, RELT, RENBP, REPIN1, RETREG1, RETREG2, RFC2, RFC3, RFFL, RFLNB, RFT1, RFWD3, RGCC, RGS20, RGS6, RGS9, RHBDD2, RHBG, RHOT1, RHOT2, RHOU, RHOV, RINT1, RIPOR1,
RNASEL, RND3, RNF103, RNF135, RNF14, RNF141, RNF144A, RNF150, RNF152, RNF186, RNF215, RNF216, RNF6, RNF8, RNLS, RNPEPL1, RO60, ROBO1, ROGDI, ROR1, ROR2, RORA, RPGR, RPL10, RPL10A,
RPL11, RPL26, RPL27, RPL3, RPL36, RPL36A, RPL38, RPL4, RPL5, RPLP0, RPP14, RPP25L, RPRD1A, RPRM, RPS15, RPS17, RPS20, RPS3A, RPS4Y2, RPS5, RPUSD2, RRAGA, RRP1, RRS1, RSBN1,
RSF1, RTCA, RTKN2, RTN4, RUFY2, RUFY4, RUNDC1, RUSC2, RWDD3, RYR2, S100A1, S100A13, S100A6, SAAL1, SAP25, SAR1B, SARDH, SAT1, SBK2, SCAF11, SCAF8, SCAI, SCAND1, SCAP, SCAPER,
SCARA5, SCARB1, SCARB2, SCMH1, SCN3A, SCN8A, SCO1, SCPEP1, SCRN2, SDAD1, SDC2, SDHAF3, SDK1, SEC24B, SELENOM, SELENOP, SEMA3F, SEMA3G, SENP5, SERINC3, SERPINB9, SETD2, SETDB2, SF3A3, SF3B1,
SF3B2, SFN, SFT2D2, SFXN2, SFXN3, SGCE, SGCZ, SGSM1, SH3BP2, SH3BP5, SH3GL1, SH3GLB2, SH3KBP1, SH3RF1, SHB, SHCBP1, SHISA2, SHISAL2A, SIGMAR1, SIK2, SIK3, SKIC8, SLAIN2, SLC13A2, SLC13A5,
SLC16A10, SLC16A9, SLC17A3, SLC19A1, SLC22A1, SLC22A23, SLC22A4, SLC25A22, SLC25A34, SLC25A37, SLC25A38, SLC26A6, SLC29A3, SLC2A1, SLC30A4, SLC30A5, SLC35E4, SLC35F1, SLC36A1, SLC37A1, SLC39A8, SLC44A3, SLC46A3, SLC48A1, SLC4A7,
SLC4A8, SLC50A1, SLC52A3, SLC5A11, SLC6A17, SLC75A1, SLC9A1, SLX1B, SMAD3, SMAP2, SMARCC2, SMARCD1, SMIM1, SMIM12, SMIM8, SMPDL3B, SMYD3, SNAI1, SNAPIN, SNCB, SNHG11, SNHG7, SNHG8, SNORA17A, SNORA24,
SNORA44, SNORA61, SNORD32A, SNORD42B, SNORD83B, SNRPD1, SNRPE, SNTG2, SNX11, SNX16, SNX17, SNX18, SNX33, SORCS2, SORL1, SOWAHB, SPAG1, SPAG6, SPART, SPEF2, SPG7, SPIN1, SPNS2, SPOCK1, SPRED2,
SPRYD4, SPSB3, SPTSSB, SRA1, SRF, SRGAP3, SRP68, SRP9, SRSF5, SRXN1, SSBP1, SSNA1, SSR4, ST6GAL1, STAG1, STAG2, STEAP1, STK35, STK4, STK40, STOML1, STOML2, STOX1, STT3B, STXBP4,
SUCLA2, SUFU, SULF2, SULT2B1, SWAP70, SYBU, SYCP3, SYN3, SYNGR1, SYNJ2, SYNM, SYS1, SYT7, SYTL1, TAB1, TACO1, TACSTD2, TADA2B, TAF10, TAF11, TAF1C, TAF5, TAF6L, TAFA2, TAFA3,
TAL2, TAMM41, TAP2, TAPBP, TAT, TATDN3, TBC1D2, TBC1D4, TBC1D9, TBCE, TBX3, TCAM1P, TCEA2, TCERG1, TCF25, TCHP, TCTN3, TDRD12, TDRKH, TEKT5, TENM4, TERT, TFAP2A, TFCP2L1, TFDP2,
TFEB, TGFA, TGFB1, TGFBR3, TGM2, THAP12, THEM6, THRA, THRB, THUMPD1, THUMPD2, TIGD2, TIMCC, TIMP2, TINF2, TJP2, TLCD2, TLE3, TLR2, TM7SF3, TMBIM1, TMBIM4, TMC4, TMC6, TMED4,
TMED5, TMEM106C, TMEM11, TMEM123, TMEM126A, TMEM134, TMEM14A, TMEM150A, TMEM167B, TMEM169, TMEM17, TMEM170A, TMEM184A, TMEM191C, TMEM200A, TMEM201, TMEM208, TMEM220, TMEM44, TMEM45B, TMEM65, TMEM67, TMEM82, TMEM9, TMOD4,
TMPPE, TMX2, TNFAIP3, TNFRSF11A, TNFRSF18, TNFRSF21, TNR, TNS3, TOMM20L, TOMM22, TOMM5, TONSL, TOP3B, TOR1AIP1, TOR2A, TPCN2, TPD52L1, TPH2, TPPP3, TPRKB, TRA2B, TRAF6, TRAM1, TRAPPC2L, TRAPPC3,
TRAPPC5, TREX1, TRIM14, TRIM69, TRMT6, TRMU, TRPC1, TRPC4AP, TRRAP, TSFM, TSLIG3A, TSLIG3C, TSPAN1, TSPAN6, TSR2, TSTD3P, TTC32, TTC33, TTC34, TTC5, TTC7B, TTLL13, TTLL4, TTLL6, TTPAL,
TTYH1, TUBA4A, TUBB2A, TUBB4B, TUBG1, TUFM, TWSG1, TXLNB, TXNIP, TXNRD2, TXNRD3, TYMS, UAP1, UBALD1, UBE2D1, UBE2E3, UBE2F, UBE2I, UBE2O, UBE2QL1, UBE3A, UBE3D, UBL3, UBQLN4, UBR2,
UBR7, UBXN6, UCHL5, UCK1, UFC1, UGGT2, UGT1A5, UIMC1, UNC45A, UNC5B, UNC5C, UPB1, UQCC2, UQCC5, UQCRB, UQCRC2, USP2, USP27X, USP42, USP9X, UTP25, UTP6, UTY, VAMP5, VAMP8,
VEPH1, VEZT, VKORC1, VLDLR, VPS16, VPS25, VPS36, VPS37D, VPS4A, VRK2, VSTM5, VTA1, VTI1A, VWA3A, WBP11, WDR18, WDR33, WDR41, WDR70, WDR89, WIPF2, WNT1, WNT5A, WRAP53, WWC2,
XKR8, XTBD1, XYLB, YAE1, YDJC, YLPM1, YTHDF2, YTHDF3, YWHAH, ZBTB33, ZBTB39, ZBTB8A, ZC3H10, ZC3H12D, ZC3H14, ZC3H15, ZC3H3, ZC3H7A, ZCCHC4, ZCWPW1, ZDHHC18, ZDHHC2, ZEB2, ZFC3H1, ZFP2,
ZFP41, ZFP90, ZNF638, ZNRF2, ZZZ3
